Organism: Homo sapiens
Source: DisGeNET, curated associations
Class: Disease or Syndrome

Associated genes (6):
- MECP2 (methyl-CpG binding protein 2): score 0.31; CTD; 1 papers
- ABAT (4-aminobutyrate aminotransferase): score 0.30; CTD; 1 papers
- LETM1 (leucine zipper and EF-hand containing transmembrane protein 1): score 0.30; CTD; 1 papers
- RRM2B (ribonucleotide reductase regulatory TP53 inducible subunit M2B): score 0.30; CTD; 1 papers
- CHST14 (carbohydrate sulfotransferase 14): score 0.30; CTD; 1 papers
- KANSL1 (KAT8 regulatory NSL complex subunit 1): score 0.30; CTD; 2 papers

Disease: Neonatal Hypotonia
UMLS: C2267233
